# L-amino acid transmembrane transporter activity

Organism: Escherichia coli K-12
Source: Gene Ontology annotations
Aspect: molecular function
Evidence codes: IBA biological aspect of ancestor

Enables the transfer of an L-amino acid from one side of a membrane to the other. L-amino acids are the L-enantiomers of amino acids.

Genes annotated directly (1):
- frlA (fructoselysine/psicoselysine transporter): enables, IBA

Further genes annotated to more specific terms (39):
- thrP (threonine/serine:H(+) symporter ThrP)
- leuE (leucine exporter)
- cycA (D-serine/alanine/glycine:H(+)symporter)
- rhtC (L-threonine exporter)
- potE (putrescine transporter PotE)
- metN (L-methionine/D-methionine ABC transporter ATP binding subunit)
- tcyJ (cystine ABC transporter periplasmic binding protein)
- cyuP (L-cysteine importer)
- rhtA (L-threonine/L-homoserine exporter)
- mtr (tryptophan:H(+) symporter Mtr)
- bcr (multidrug efflux pump Bcr)
- putP (proline:Na(+) symporter)
- hisQ (lysine/arginine/ornithine ABC transporter/histidine ABC transporter, membrane subunit HisQ)
- brnQ (branched chain amino acid transporter BrnQ)
- hisP (lysine/arginine/ornithine ABC transporter/histidine ABC transporter, ATP binding subunit)
- livH (branched chain amino acid/phenylalanine ABC transporter membrane subunit LivH)
- glnP (L-glutamine ABC transporter membrane subunit)
- aroP (aromatic amino acid:H(+) symporter AroP)
- yjeH (L-methionine/branched chain amino acid exporter)
- lysO (L-lysine/thialysine exporter)
- tdcC (threonine/serine:H(+) symporter TdcC)
- livF (branched chain amino acid/phenylalanine ABC transporter ATP binding subunit LivF)
- livG (branched chain amino acid/phenylalanine ABC transporter ATP binding subunit LivG)
- metI (L-methionine/D-methionine ABC transporter membrane subunit)
- alaE (L-alanine exporter)
- rhtB (L-homoserine/L-homoserine lactone/L-threonine exporter)
- cydC (heme ABC transporter subunit CydC)
- sdaC (L-serine:H(+) symporter)
- tcyP (cystine/sulfocysteine:cation symporter)
- tcyL (cystine ABC transporter membrane subunit)
- livM (branched chain amino acid/phenylalanine ABC transporter membrane subunit LivM)
- lysP (lysine:H(+) symporter)
- dauA (aerobic C4-dicarboxylate transporter DauA)
- cydD (heme ABC transporter subunit CydD)
- argO (L-arginine exporter)
- tcyN (cystine ABC transporter ATP binding subunit)
- dctA (C4 dicarboxylate/orotate:H(+) symporter)
- sstT (serine/threonine:Na(+) symporter)
- glnQ (L-glutamine ABC transporter ATP binding subunit)

Identifier: GO:0015179
Parent terms: is a amino acid transmembrane transporter activity; is a carboxylic acid transmembrane transporter activity
Child terms with annotated genes: L-ornithine transmembrane transporter activity (1); L-histidine transmembrane transporter activity (2); L-tyrosine transmembrane transporter activity (1); L-valine transmembrane transporter activity (5); L-alanine transmembrane transporter activity (1); L-aspartate transmembrane transporter activity (2); L-cystine transmembrane transporter activity (4); L-glutamine transmembrane transporter activity (2); L-isoleucine transmembrane transporter activity (5); L-lysine transmembrane transporter activity (2); L-leucine transmembrane transporter activity (6); L-methionine transmembrane transporter activity (3); L-phenylalanine transmembrane transporter activity (4); L-proline transmembrane transporter activity (1); L-serine transmembrane transporter activity (4); L-threonine transmembrane transporter activity (6); L-tryptophan transmembrane transporter activity (2); L-cysteine transmembrane transporter activity (4); L-amino acid efflux transmembrane transporter activity (6); L-homoserine transmembrane transporter activity (2); L-arginine transmembrane transporter activity (1)
